# p38 MAPK Signaling Pathway

Organism: Mus musculus
Source: miEAA, miRPathDB WikiPathways mature

microRNAs (7):
- mmu-miR-330-5p
- mmu-miR-27a-5p
- mmu-miR-23a-3p
- mmu-miR-18b-5p
- mmu-miR-10a-3p
- mmu-miR-143-3p
- mmu-miR-7a-5p
